Gene set: Human papillomavirus type 27 early protein (gene: E1)
Species: Homo sapiens
Database: Enrichr library Virus-Host PPI P-HIPSTer 2020
Set type: human proteins that interact, or are predicted to interact, with a virus or viral protein
Resource: http://phipster.org/

Genes (23):
ATM, BRCA1, CD8A, CTNNB1, ELAVL1, ESR1, GRB2, MDM2, NPM1, SFN, SRC, STAT1, STAT3, TAP2, TERF2, TK1, VCP, YWHAB, YWHAE, YWHAG, YWHAH, YWHAQ, YWHAZ
